PROPAZOLAMIDE
Homo sapiens, Probes & Drugs

Targets (4):
- CA1 (carbonic anhydrase 1): biochemical pActivity 7.17
- CA9 (carbonic anhydrase 9): biochemical pActivity 7.89
- CA4 (carbonic anhydrase 4): biochemical pActivity 9.11
- CA2 (carbonic anhydrase 2): biochemical pActivity 8.57
